RAB3IP (Homo sapiens): relations recorded in MSigDB transcription factor motif sets

RAB3IP has its expression controlled by CEBPA; CEBPB; CEBPD; DDIT3; FOXA2; FOXC1; FOXF2; FOXI1; FOXJ2; GTF3A; HNF1A; NRF1; PITX2; SP1.